Organism: Homo sapiens
Source: Enrichr library Rummagene kinases
Set type: gene sets mined from supplementary tables of open-access papers
Resource: https://rummagene.com/

Genes (27):
BCL2L1, GLIS1, RBMS3, SLC7A2, SLCO4C1, ACVR2A, SNRPE, TCF4, EEF1A2, CD302, AKAP9, PABPN1, PI15, PDE3A, ELMO1, SEMA3D, SMPDL3A, PLXDC2, FRAS1, SFRP2, SDK1, RAMP1, DAB1, TLR3, CRYAB,
EZR, MAF

Gene set: PMC6308911-mmc1.xlsx-ChEA IR IGH NGH-Unnamed 35 INSR
Study: PMC6308911
